potassium ion binding (GO:0030955)
Mus musculus, miEAA, GO Annotations indirect mature

microRNAs (68):
mmu-miR-294-3p, mmu-miR-374c-5p, mmu-miR-302d-3p, mmu-miR-1933-3p, mmu-miR-29a-3p, mmu-miR-1896, mmu-miR-466c-3p, mmu-miR-466a-3p, mmu-miR-155-5p, mmu-miR-665-3p, mmu-miR-467g, mmu-miR-22-3p, mmu-miR-105, mmu-miR-10a-5p, mmu-miR-29c-3p, mmu-miR-5123, mmu-miR-669m-3p, mmu-miR-712-5p, mmu-miR-466e-3p, mmu-miR-1195, mmu-miR-876-5p, mmu-miR-679-5p, mmu-miR-466d-5p, mmu-miR-466o-3p, mmu-miR-3076-5p,
mmu-miR-302b-3p, mmu-miR-295-3p, mmu-miR-302a-3p, mmu-miR-431-5p, mmu-miR-133a-3p, mmu-miR-466k, mmu-miR-669e-5p, mmu-miR-5127, mmu-miR-380-3p, mmu-miR-466l-5p, mmu-miR-466b-3p, mmu-miR-298-5p, mmu-miR-9-5p, mmu-miR-466n-3p, mmu-miR-1b-5p, mmu-miR-3089-5p, mmu-miR-706, mmu-miR-541-5p, mmu-miR-29b-3p, mmu-miR-140-5p, mmu-miR-206-3p, mmu-miR-3100-3p, mmu-miR-542-3p, mmu-miR-425-5p, mmu-miR-703,
mmu-miR-873a-5p, mmu-miR-291a-3p, mmu-miR-297b-3p, mmu-miR-383-5p, mmu-miR-466p-3p, mmu-miR-709, mmu-miR-150-5p, mmu-miR-804, mmu-miR-3105-3p, mmu-miR-466d-3p, mmu-miR-24-3p, mmu-miR-466i-5p, mmu-miR-881-3p, mmu-miR-466m-3p, mmu-miR-26a-5p, mmu-miR-1199-5p, mmu-miR-1a-3p, mmu-miR-127-3p
